# PRDM1 human tf ARCHS4 coexpression

Organism: Homo sapiens
Source: Enrichr library ARCHS4 TFs Coexp
Set type: genes whose expression correlates most with the named gene across public RNA-seq samples
Resource: http://amp.pharm.mssm.edu/archs4

Genes (299):
RP11-460N20.7, LPXN, PNKP, APOA4, SIRPG, RAP2C, SLC30A7, CD53, CD70, CYTIP, P2RY10, APOBEC3C, IL32, TRBV4-3, SAMSN1, HECA, CCR5, STK17B, CD8A, CFLAR, CAPN12, B4GALT1, GZMA, SGK1, CAPZA1,
CD3G, RUNX3, NFKB2, C1GALT1P1, RASSF5, CLEC4F, GPR132, DOCK8, FMO1, CTLA4, GYPB, TRIM38, CLEC7A, EIF2S3, APOA1, OTUD1, ISG20, LCE1E, APOBEC3G, UGT2B11, FYRD1, FYB1, PCDHGA3, TRBC1, PYHIN1,
PLA2G12B, EPSTI1, SH3BGRL3, TRAV12-2, IKBKB, DOCK2, KIR2DL3, NFKBIA, SUSD6, RP11-184J23.2, IL2RG, RP11-317N8.4, LAT, TRAF3IP3, NLRP3, RP11-93M12.1, GNLY, EVI2A, GVINP1, LEAP2, PRKCH, LITAF, CTC-260E6.9, AADACL2, FCRL6,
ITGB7, ETV3, STAT4, MPEG1, ITK, EML4, ARF6, STX11, SLC7A7, JAK3, CMTM6, STAT2, NFKBIZ, ALOX5AP, PLEK, PRR13, PANX3, DUSP2, CTSW, RASSF3, TICAM1, TRAJ47, SLC7A6, SH3BP2, RNF149,
ARPC2, EDEM1, LCP2, RP11-874G11.1, PRF1, SLFN5, TRAF1, SLC31A2, TNFAIP8, TMTC3, GBP5, ITGB2, TNFSF14, PHACTR2, CST7, MAP3K1, HPSE, TNFAIP3, MS4A18, ACAA2, ZNF267, TLR7, TRAJ27, SP100, TEP1,
IRF1, AKAP13, SKAP1, PLSCR1, SEMA4A, FCGR2C, NCCRP1, ARHGAP30, BCL2A1, ERN1, RPL29P23, GSTA2, LCT, CD27, TRAJ45, ACTR2, RAP1A, TOMM20P2, IRF2, IGLC1, ZNF600, ZC3H12A, TRBC2, EGR2, NFKB1,
SQOR, WIPF1, SH2D2A, SNX18P8, SIT1, AC018738.2, GALM, TLR2, SERPINB9, GPRIN3, LCP1, RSRP1, RORA, ADPRH, DOK2, NKG7, HS3ST3B1, TNFRSF1B, RP13-128O4.3, CASP1, ENTPD1, FMO5, IMPDH1P10, HCLS1, FKBP11,
ID2, SP140, NFKBID, PIK3R5, SYTL3, IGLL5, C3AR1, ITGAL, RGN, ARAP2, TDP2, ADORA2A, BTF3L4P1, GK, GPR174, BPIFA2, APOL6, CCL5, S1PR2, LAPTM5, BHLHE40, IKZF3, NR4A2, CYLD, SNX20,
RGS1, PSMB9, IGSF23, NOD2, LCK, CCL4, CCL3L3, GIMAP5, GZMB, RP11-739N20.3, HLA-A, SEPTIN7P7, HAVCR2, SULT1A2, FGG, IL7R, IVNS1ABP, SASH3, ADAM19, APOA2, CXCR6, FAS, SP110, DUSP5, RP11-575G13.2,
TRBV3-1, CLEC2D, RP11-470B22.1, CTD-2302E22.5, CD28, RNF19B, SLC10A6, AFP, SEMA4D, LCE6A, TRBJ1-5, P2RY13, TAP1, CCR1, RAP1B, GIMAP1, IL2RA, RP1-296G17.3, CREM, IFI16, FUT2BP, IL10RA, RP11-75L1.2, ST8SIA4, CD83,
CCL3, MAF, TNF, CD48, CD2, NAMPTP1, ADRB2, TRAJ28, SERINC5, ADGRE2, EYS, LINC02694, PTPN7, B2M, AOAH, RPL17P22, FOSL2, PIM2, CCRL2, BTN3A1, TRAV29DV5, CD3E, TCIRG1, HLA-E, RPL37AP1,
APOBEC3D, OSTF1, CD3D, ARHGAP25, LAG3, CCL4L2, AP002381.2, CTD-2265D6.2, TRAV17, NR4A3, ENPP7P11, PHF11, RIPK3, CH17-8C20.5, MATK, GBP4, PTPRC, GPR171, PRR13P3, SEPTIN1, IL6R, CDC42SE1, IGLV2-14, GBP2
